GO term: oxidoreductase activity, acting on the CH-NH2 group of donors, NAD or NADP as acceptor
Species: Xenopus laevis
Database: Gene Ontology annotations
Description: Catalysis of an oxidation-reduction (redox) reaction in which a CH-NH2 group acts as a hydrogen or electron donor and reduces NAD+ or NADP.
Identifier: GO:0016639
Parent terms: is a oxidoreductase activity, acting on the CH-NH2 group of donors
Child terms with annotated genes: amino-acid dehydrogenase [NAD(P)+] activity (3)
Aspect: molecular function
Evidence codes: IEA electronic annotation

Genes annotated directly (2):
- glud1.L (glutamate dehydrogenase 1 L homeolog): enables, IEA
- glud1.S (glutamate dehydrogenase 1 S homeolog): enables, IEA

Further genes annotated to more specific terms (1):
aspdh.S
